protein secretion by the type II secretion system
Escherichia coli K-12, Gene Ontology annotations

The process in which proteins are secreted across the outer membrane of Gram-negative bacteria by the type II secretion system. Proteins using this pathway are first translocated across the cytoplasmic membrane via the Sec or Tat pathways.

Identifier: GO:0015628
Synonyms: protein secretion by the T2S; protein secretion by the T2SS; protein secretion by the type II protein secretion system; type II protein secretion system
Parent terms: is a protein secretion; is a protein transport across the cell outer membrane
Aspect: biological process
Evidence codes: IBA biological aspect of ancestor; IEA electronic annotation

Genes annotated directly: involved in, IBA (4):
- hofC (inner membrane protein HofC)
- nfrB (cyclic di-3',5'-guanylate-activated glycosyltransferase)
- ppdB (prepilin-type N-terminal cleavage/methylation domain-containing protein PpdB)
- ybaV (helix-hairpin-helix 3 family protein)

Genes annotated directly: involved in, IEA (6):
gspH yghF gspL yghD gspC yghE

Genes annotated directly: involved in, IEA; IBA (6):
GspDalpha, gspE, gspF, gspG, gspI, gspJ
